# bronchiectasis

Organism: Mus musculus
Source: Mouse Genome Informatics, Mammalian Phenotype annotations of single-gene genotypes

a chronic inflammatory or degenerative condition marked by permanent dilatation (widening) of one or more bronchi and loss of elasticity of the bronchial walls

Genes whose perturbation gives this phenotype (1):
- Npas3 (neuronal PAS domain protein 3): Npas3<tm1Mesu>/Npas3<tm1Mesu> PMID:19581591

Identifier: MP:0011012
Synonyms: bronchiectasia
Parent terms: is a lung inflammation
